soluble NSF attachment protein activity
Drosophila melanogaster, Gene Ontology annotations

Binding to both N-ethylmaleimide-sensitive fusion protein (NSF) and a cis-SNARE complex (i.e. a SNARE complex in which all proteins are associated with the same membrane) and increasing the ATPase activity of NSF, thereby allowing ATP hydrolysis by NSF to disassemble the cis-SNARE complex.

Identifier: GO:0005483
Synonyms: SNAP
Parent terms: is a protein-macromolecule adaptor activity
Aspect: molecular function
Evidence codes: IBA biological aspect of ancestor; IDA direct assay; IPI physical interaction; NAS non-traceable author statement

Genes annotated directly (3):
- gammaSnap2 (gamma Soluble NSF attachment protein 2): enables, NAS PMID:10798391; IBA
- alphaSnap (alpha Soluble NSF attachment protein): enables, NAS PMID:10798391; IDA PMID:12070132; IPI with Syx5, Syx1A, Syx16 PMID:12414991; IDA PMID:21316453; 1 more
- gammaSnap1 (gamma Soluble NSF attachment protein 1): enables, NAS PMID:10798391; IBA
